Cryptosporidium
Homo sapiens, miEAA, MNDR precursor

microRNAs (415):
hsa-let-7b, hsa-let-7c, hsa-let-7d, hsa-let-7e, hsa-let-7g, hsa-let-7i, hsa-mir-100, hsa-mir-106a, hsa-mir-106b, hsa-mir-107, hsa-mir-10a, hsa-mir-10b, hsa-mir-1179, hsa-mir-1180, hsa-mir-1181, hsa-mir-1183, hsa-mir-1202, hsa-mir-1207, hsa-mir-122, hsa-mir-1224, hsa-mir-1227, hsa-mir-1228, hsa-mir-1229, hsa-mir-1231, hsa-mir-1234,
hsa-mir-1236, hsa-mir-1245a, hsa-mir-1245b, hsa-mir-1246, hsa-mir-1247, hsa-mir-1249, hsa-mir-1256, hsa-mir-1258, hsa-mir-125a, hsa-mir-126, hsa-mir-1260a, hsa-mir-1266, hsa-mir-127, hsa-mir-1271, hsa-mir-1273c, hsa-mir-1275, hsa-mir-1286, hsa-mir-1287, hsa-mir-1290, hsa-mir-1293, hsa-mir-1296, hsa-mir-1297, hsa-mir-1299, hsa-mir-1301, hsa-mir-1303,
hsa-mir-1305, hsa-mir-130a, hsa-mir-130b, hsa-mir-132, hsa-mir-1322, hsa-mir-1323, hsa-mir-133b, hsa-mir-134, hsa-mir-135b, hsa-mir-136, hsa-mir-137, hsa-mir-139, hsa-mir-140, hsa-mir-141, hsa-mir-142, hsa-mir-143, hsa-mir-144, hsa-mir-145, hsa-mir-1469, hsa-mir-146a, hsa-mir-146b, hsa-mir-1471, hsa-mir-147a, hsa-mir-147b, hsa-mir-148a,
hsa-mir-148b, hsa-mir-149, hsa-mir-150, hsa-mir-151a, hsa-mir-151b, hsa-mir-152, hsa-mir-154, hsa-mir-155, hsa-mir-15a, hsa-mir-15b, hsa-mir-17, hsa-mir-181c, hsa-mir-181d, hsa-mir-182, hsa-mir-1827, hsa-mir-183, hsa-mir-184, hsa-mir-185, hsa-mir-186, hsa-mir-187, hsa-mir-188, hsa-mir-18a, hsa-mir-18b, hsa-mir-1909, hsa-mir-190a,
hsa-mir-190b, hsa-mir-191, hsa-mir-1915, hsa-mir-192, hsa-mir-193a, hsa-mir-193b, hsa-mir-195, hsa-mir-196b, hsa-mir-197, hsa-mir-198, hsa-mir-199b, hsa-mir-19a, hsa-mir-200a, hsa-mir-200b, hsa-mir-200c, hsa-mir-202, hsa-mir-204, hsa-mir-205, hsa-mir-206, hsa-mir-208a, hsa-mir-208b, hsa-mir-20a, hsa-mir-20b, hsa-mir-21, hsa-mir-210,
hsa-mir-211, hsa-mir-2110, hsa-mir-212, hsa-mir-214, hsa-mir-215, hsa-mir-216a, hsa-mir-216b, hsa-mir-217, hsa-mir-22, hsa-mir-221, hsa-mir-222, hsa-mir-223, hsa-mir-224, hsa-mir-2355, hsa-mir-23a, hsa-mir-23b, hsa-mir-25, hsa-mir-26b, hsa-mir-27a, hsa-mir-27b, hsa-mir-28, hsa-mir-2861, hsa-mir-296, hsa-mir-297, hsa-mir-298,
hsa-mir-299, hsa-mir-29a, hsa-mir-29c, hsa-mir-300, hsa-mir-301a, hsa-mir-301b, hsa-mir-302a, hsa-mir-302b, hsa-mir-302c, hsa-mir-302d, hsa-mir-302e, hsa-mir-302f, hsa-mir-30a, hsa-mir-30b, hsa-mir-30d, hsa-mir-30e, hsa-mir-31, hsa-mir-3148, hsa-mir-3151, hsa-mir-3163, hsa-mir-3186, hsa-mir-3196, hsa-mir-32, hsa-mir-320a, hsa-mir-320e,
hsa-mir-323a, hsa-mir-323b, hsa-mir-324, hsa-mir-325, hsa-mir-326, hsa-mir-328, hsa-mir-330, hsa-mir-331, hsa-mir-335, hsa-mir-337, hsa-mir-338, hsa-mir-339, hsa-mir-33a, hsa-mir-33b, hsa-mir-340, hsa-mir-342, hsa-mir-345, hsa-mir-346, hsa-mir-34a, hsa-mir-34b, hsa-mir-34c, hsa-mir-361, hsa-mir-362, hsa-mir-363, hsa-mir-365a,
hsa-mir-365b, hsa-mir-367, hsa-mir-369, hsa-mir-370, hsa-mir-371a, hsa-mir-372, hsa-mir-373, hsa-mir-374a, hsa-mir-374b, hsa-mir-375, hsa-mir-376b, hsa-mir-376c, hsa-mir-377, hsa-mir-378a, hsa-mir-378b, hsa-mir-378c, hsa-mir-378e, hsa-mir-378f, hsa-mir-378g, hsa-mir-378h, hsa-mir-378i, hsa-mir-379, hsa-mir-381, hsa-mir-382, hsa-mir-383,
hsa-mir-384, hsa-mir-3940, hsa-mir-409, hsa-mir-410, hsa-mir-411, hsa-mir-421, hsa-mir-422a, hsa-mir-423, hsa-mir-424, hsa-mir-425, hsa-mir-4257, hsa-mir-429, hsa-mir-4306, hsa-mir-431, hsa-mir-432, hsa-mir-433, hsa-mir-448, hsa-mir-449a, hsa-mir-449b, hsa-mir-449c, hsa-mir-450b, hsa-mir-451a, hsa-mir-451b, hsa-mir-452, hsa-mir-454,
hsa-mir-455, hsa-mir-483, hsa-mir-484, hsa-mir-485, hsa-mir-487a, hsa-mir-487b, hsa-mir-488, hsa-mir-489, hsa-mir-490, hsa-mir-491, hsa-mir-492, hsa-mir-493, hsa-mir-494, hsa-mir-495, hsa-mir-497, hsa-mir-498, hsa-mir-499a, hsa-mir-499b, hsa-mir-500a, hsa-mir-500b, hsa-mir-501, hsa-mir-502, hsa-mir-503, hsa-mir-504, hsa-mir-505,
hsa-mir-506, hsa-mir-507, hsa-mir-508, hsa-mir-510, hsa-mir-511, hsa-mir-513b, hsa-mir-513c, hsa-mir-517a, hsa-mir-517c, hsa-mir-518b, hsa-mir-518c, hsa-mir-518e, hsa-mir-518f, hsa-mir-519b, hsa-mir-519c, hsa-mir-519d, hsa-mir-519e, hsa-mir-520a, hsa-mir-520b, hsa-mir-520c, hsa-mir-520d, hsa-mir-520e, hsa-mir-520f, hsa-mir-520g, hsa-mir-520h,
hsa-mir-522, hsa-mir-523, hsa-mir-524, hsa-mir-525, hsa-mir-526b, hsa-mir-527, hsa-mir-532, hsa-mir-539, hsa-mir-542, hsa-mir-544a, hsa-mir-544b, hsa-mir-545, hsa-mir-548b, hsa-mir-548c, hsa-mir-551a, hsa-mir-552, hsa-mir-557, hsa-mir-561, hsa-mir-564, hsa-mir-567, hsa-mir-569, hsa-mir-570, hsa-mir-571, hsa-mir-572, hsa-mir-574,
hsa-mir-575, hsa-mir-577, hsa-mir-582, hsa-mir-583, hsa-mir-584, hsa-mir-589, hsa-mir-590, hsa-mir-591, hsa-mir-592, hsa-mir-593, hsa-mir-595, hsa-mir-596, hsa-mir-598, hsa-mir-599, hsa-mir-600, hsa-mir-601, hsa-mir-602, hsa-mir-603, hsa-mir-605, hsa-mir-608, hsa-mir-610, hsa-mir-611, hsa-mir-612, hsa-mir-614, hsa-mir-615,
hsa-mir-616, hsa-mir-617, hsa-mir-619, hsa-mir-621, hsa-mir-622, hsa-mir-624, hsa-mir-625, hsa-mir-627, hsa-mir-628, hsa-mir-629, hsa-mir-630, hsa-mir-632, hsa-mir-633, hsa-mir-635, hsa-mir-636, hsa-mir-637, hsa-mir-638, hsa-mir-640, hsa-mir-641, hsa-mir-642a, hsa-mir-642b, hsa-mir-646, hsa-mir-647, hsa-mir-648, hsa-mir-650,
hsa-mir-652, hsa-mir-654, hsa-mir-655, hsa-mir-657, hsa-mir-658, hsa-mir-659, hsa-mir-660, hsa-mir-661, hsa-mir-662, hsa-mir-663a, hsa-mir-663b, hsa-mir-668, hsa-mir-671, hsa-mir-675, hsa-mir-708, hsa-mir-711, hsa-mir-718, hsa-mir-744, hsa-mir-758, hsa-mir-760, hsa-mir-765, hsa-mir-766, hsa-mir-767, hsa-mir-769, hsa-mir-873,
hsa-mir-874, hsa-mir-885, hsa-mir-922, hsa-mir-92b, hsa-mir-93, hsa-mir-933, hsa-mir-935, hsa-mir-938, hsa-mir-942, hsa-mir-944, hsa-mir-95, hsa-mir-96, hsa-mir-98, hsa-mir-99a, hsa-mir-99b
